Interferon gamma receptor (IFNGR2)
Therapeutic Target Database, successful target

Gene: IFNGR2
Synonyms: Interferon gamma transducer 1; Interferon gamma receptor beta-chain; Interferon gamma receptor accessory factor 1; Interferon gamma receptor 2; IFNGT1; IFNGR; IFN-gamma-R2; IFN-gamma-R-beta; IFN-gamma-R; IFN-gamma receptor 2; CDw119; CD119; AF-1
Class: Cytokine receptor
Function: Ligand binding stimulates activation of the JAK/STAT signaling pathway. Required for signal transduction in contrast to other receptor subunit responsible for ligand binding. Associates with IFNGR1 to form a receptor for the cytokine interferon gamma (IFNG) (, ,).

Drugs by highest clinical status
Approved: Interferon gamma-1b (binder); Anifrolumab
